Organism: Xenopus tropicalis
Source: Alliance of Genome Resources disease annotations
Evidence codes: IEA electronic annotation

Associated genes (48):
- abat (4-aminobutyrate aminotransferase): implicated via orthology, IEA based on Abat (Rno)
- abcg2 (ATP binding cassette subfamily G member 2 (Junior blood group)): implicated via orthology, IEA based on ABCG2 (Hsa)
- aif1l (allograft inflammatory factor 1-like): marker via orthology, IEA based on Aif1 (Rno)
- alad (aminolevulinate dehydratase): marker via orthology, IEA based on Alad (Rno)
- cat (catalase, gene 1): marker via orthology, IEA based on Cat (Rno)
- cat.2 (catalase, gene 2): marker via orthology, IEA based on Cat (Rno)
- cat.3 (catalase, gene 3): marker via orthology, IEA based on Cat (Rno)
- cdkn1a (cyclin-dependent kinase inhibitor 1A): marker via orthology, IEA based on CDKN1A (Hsa)
- comt (catechol-O-methyltransferase): implicated via orthology, IEA based on Comt (Rno)
- comt.2 (catechol-O-methyltransferase gene 2): implicated via orthology, IEA based on Comt (Rno)
- ctsb (cathepsin B): implicated via orthology, IEA based on Ctsb (Rno)
- cyp1a1 (cytochrome P450 family 1 subfamily A member 1): implicated via orthology, IEA based on CYP1A2 (Hsa)
- dbn1 (drebrin 1): marker via orthology, IEA based on Dbn1 (Rno)
- ddc (dopa decarboxylase): marker via orthology, IEA based on Ddc (Rno)
- drd2 (dopamine receptor D2): marker via orthology, IEA based on Drd2 (Rno)
- egr1 (early growth response 1): marker via orthology, IEA based on Egr1 (Rno)
- ep300 (E1A binding protein p300): marker via orthology, IEA based on Ep300 (Rno)
- epha4 (EPH receptor A4): marker via orthology, IEA based on Epha4 (Rno)
- ephx1 (epoxide hydrolase 1, microsomal (xenobiotic)): implicated via orthology, IEA based on EPHX1 (Hsa)
- grk6 (G protein-coupled receptor kinase 6): implicated via orthology, IEA based on Grk6 (Rno)
- gsk3b (glycogen synthase kinase 3 beta): implicated via orthology, IEA based on Gsk3b (Rno)
- gsr (glutathione reductase): marker via orthology, IEA based on Gsr (Rno)
- gstm1 (glutathione S-transferase mu 1): implicated via orthology, IEA based on GSTM1 (Hsa)
- htr1a (5-hydroxytryptamine (serotonin) receptor 1A, G protein-coupled): implicated via orthology, IEA based on Htr1a (Rno)
- igf1r (insulin like growth factor 1 receptor): implicated via orthology, IEA based on IGF1R (Hsa)
- il10 (interleukin 10): implicated via orthology, IEA based on Il10 (Rno)
- il16 (interleukin 16): marker via orthology, IEA based on Il16 (Rno)
- LOC100135405 (uncharacterized LOC100135405): implicated via orthology, IEA based on Comt (Rno)
- LOC100490385 (glutathione S-transferase P 1): implicated via orthology, IEA based on GSTP1 (Hsa)
- LOC100494106 (cytochrome P450 2D20): implicated via orthology, IEA based on CYP2D6 (Hsa)
- LOC100495359 (cytochrome P450 2D15): implicated via orthology, IEA based on CYP2D6 (Hsa)
- LOC100495518 (cytochrome P450 2D17): implicated via orthology, IEA based on CYP2D6 (Hsa)
- LOC101730710 (glutathione S-transferase P 1): implicated via orthology, IEA based on GSTP1 (Hsa)
- LOC101731511 (cytochrome P450 2D6): implicated via orthology, IEA based on CYP2D6 (Hsa)
- LOC105946059 (epoxide hydrolase 1): implicated via orthology, IEA based on EPHX1 (Hsa)
- LOC116410450 (cytochrome P450 2D20-like): implicated via orthology, IEA based on CYP2D6 (Hsa)
- mapt (microtubule associated protein tau): implicated via orthology, IEA based on Mapt (Rno)
- mfn2 (mitofusin 2): marker via orthology, IEA based on Mfn2 (Rno)
- mtor (mechanistic target of rapamycin kinase): implicated via orthology, IEA based on Mtor (Rno)
- pdyn (prodynorphin): marker via orthology, IEA based on Pdyn (Rno)
- penk (proenkephalin): marker via orthology, IEA based on Penk (Rno)
- ppp1r1b (protein phosphatase 1 regulatory inhibitor subunit 1B): implicated via orthology, IEA based on Ppp1r1b (Rno)
- rela (RELA proto-oncogene, NF-kB subunit): marker via orthology, IEA based on Rela (Rno)
- rgs4 (regulator of G-protein signaling 4): implicated via orthology, IEA based on Rgs4 (Rno)
- rnf20 (ring finger protein 20): marker via orthology, IEA based on RNF20 (Hsa)
- slc18a2 (solute carrier family 18 member A2): marker via orthology, IEA based on Slc18a2 (Rno)
- sod2 (superoxide dismutase 2): implicated via orthology, IEA based on SOD2 (Hsa)
- XB5769266 (uncharacterized XB5769266): implicated via orthology, IEA based on CYP2D6 (Hsa)

Further genes annotated to more specific terms (57):
pomc, dio3, grm5, c5, hdac4, mtr, tmcc1, mat2a, slc25a12, slc13a5, LOC100492966, ehmt2, LOC100497196, pnoc, LOC101734099, ankk1, grin2b, tmcc3, LOC100497914, oprl1, pten, psmb1, LOC108646250, rps6ka1, ube3a,
mecp2, foxo4, LOC100492134, slc13a2, nr3c2, arhgef10, per2, slc6a4, LOC100491968, oprk1, prl.2, rhoc, prl, setd7, c3, rhoa.2, igf1, tmcc2, dnmt1, psmc6, gabrg2, avp, htr2a, LOC100497762, rasgrf1,
hsd11b2, hdac2, nr3c1, crhr1.2, ank3, gabrb3, igf2

Disease: toxic encephalopathy
A nervous system disease that results from exposure to neurotoxicants and is characterized by an altered mental status, memory loss, and visual problems.
Identifier: DOID:3602
Synonyms: nervous system poisoning; neurotoxic disorder; neurotoxic disorders; Neurotoxicity Syndrome; neurotoxicity syndromes; Neurotoxin Disease
Parent terms: is a syndrome; is a nervous system disease; is a Poisoning
Child terms with annotated genes: Alcohol-Induced Disorders, Nervous System (60)
